Organism: Homo sapiens
Source: CellMarker 2.0
Tissue: Ovary
Condition: Ovarian Cancer

Marker genes (6):
- IFI27 (interferon alpha inducible protein 27): experiment (PMID 34775482)
- IGFBP7 (insulin like growth factor binding protein 7): experiment (PMID 34775482)
- MGP (matrix Gla protein): experiment (PMID 34775482)
- PECAM1 (platelet and endothelial cell adhesion molecule 1): reported as CD31; experiment (PMID 31623682)
- SPARCL1 (SPARC like 1): experiment (PMID 34775482)
- VWF (von Willebrand factor): experiment (PMID 34775482)

Cell type: Endothelial cell, Ovary, Ovarian Cancer
Cell Ontology: CL:0000115
Papers: Dissociation of solid tumor tissues with cold active protease for single-cell RNA-seq minimizes conserved collagenase-associated stress responses. Genome biology 2019 (PMID 31623682) | Single-cell RNA-seq highlights a specific carcinoembryonic cluster in ovarian cancer. Cell death & disease 2021 (PMID 34775482)
